Relations of Homo sapiens PYY in curated interaction databases, through Pathway Commons

PYY interacts with BTBD1 (BioGRID) [PMID 33961781]; DPP4 (IntAct) [PMID 21314817]; FAP (IntAct) [PMID 21314817]; GUCA2B (BioGRID) [PMID 33961781]; MEP1B (BioGRID/HPRD) [PMID 11278902]; NPY1R (IntAct/HPRD) [PMID 12665544, 23597562]; NPY2R (IntAct/HPRD) [PMID 11408607, 23597562]; NPY4R (HPRD) [PMID 7493937]; NPY5R (HPRD) [PMID 12665544]; PLXDC2 (BioGRID) [PMID 33961781]; SGTA (BioGRID) [PMID 32296183]; USP25 (BioGRID) [PMID 33961781]; XPNPEP3 (BioGRID) [PMID 33961781].